Organism: Homo sapiens
Source: Enrichr library lncHUB lncRNA Co-Expression
Set type: genes whose expression correlates most with the named gene across public RNA-seq samples
Resource: https://amp.pharm.mssm.edu/lnchub/

Genes (100):
- ZIK1 (zinc finger protein interacting with K protein 1)
- PPP2CB (protein phosphatase 2 catalytic subunit beta)
- PPP2R2B (protein phosphatase 2 regulatory subunit Bbeta)
- GNA12 (G protein subunit alpha 12)
- DPPA3 (developmental pluripotency associated 3)
- TUBA1A (tubulin alpha 1a)
- CLU (clusterin)
- TUBB2B (tubulin beta 2B class IIb)
- DNAJC18 (DnaJ heat shock protein family (Hsp40) member C18)
- ZNF578 (zinc finger protein 578)
- RNF180 (ring finger protein 180)
- HEPN1 (hepatocellular carcinoma, down-regulated 1)
- JAM2 (junctional adhesion molecule 2)
- PTCHD1 (patched domain containing 1)
- EPCIP (exosomal polycystin 1 interacting protein)
- TET1 (tet methylcytosine dioxygenase 1)
- SLC1A3 (solute carrier family 1 member 3)
- ZNF470 (zinc finger protein 470)
- SCRG1 (stimulator of chondrogenesis 1)
- KCTD7 (potassium channel tetramerization domain containing 7)
- ZDHHC15 (zDHHC palmitoyltransferase 15)
- TRIM60 (tripartite motif containing 60)
- SLC7A3 (solute carrier family 7 member 3)
- NR2E1 (nuclear receptor subfamily 2 group E member 1)
- ZNF157 (zinc finger protein 157)
- GFAP (glial fibrillary acidic protein)
- JAM3 (junctional adhesion molecule 3)
- DPPA4 (developmental pluripotency associated 4)
- CNR1 (cannabinoid receptor 1)
- PSRC1 (proline and serine rich coiled-coil 1)
- SYT11 (synaptotagmin 11)
- ZNF682 (zinc finger protein 682)
- FMN2 (formin 2)
- NRCAM (neuronal cell adhesion molecule)
- RFX4 (regulatory factor X4)
- FOXG1 (forkhead box G1)
- FGF1 (fibroblast growth factor 1)
- IQCJ-SCHIP1 (IQCJ-SCHIP1 readthrough)
- DRAXIN (dorsal inhibitory axon guidance protein)
- FAM229B (family with sequence similarity 229 member B)
- CERS1 (ceramide synthase 1)
- DPYSL5 (dihydropyrimidinase like 5)
- POU3F2 (POU class 3 homeobox 2)
- DMD (dystrophin)
- RGS6 (regulator of G protein signaling 6)
- GPRASP3 (G protein-coupled receptor associated sorting protein family member 3)
- DPY19L3 (dpy-19 like C-mannosyltransferase 3)
- SPATA6 (spermatogenesis associated 6)
- NANOGP8 (Nanog homeobox retrogene P8)
- DTNA (dystrobrevin alpha)
- IFRD1 (interferon related developmental regulator 1)
- CNN3 (calponin 3)
- MAN1C1 (mannosidase alpha class 1C member 1)
- MAP1B (microtubule associated protein 1B)
- TPST1 (tyrosylprotein sulfotransferase 1)
- ATP1B2 (ATPase Na+/K+ transporting subunit beta 2)
- DPYSL3 (dihydropyrimidinase like 3)
- NANOG (Nanog homeobox)
- DENND2A (DENN domain containing 2A)
- LRRC74A (leucine rich repeat containing 74A)
- PMP2 (peripheral myelin protein 2)
- ZNF583 (zinc finger protein 583)
- TRIM9 (tripartite motif containing 9)
- C3orf70 (chromosome 3 open reading frame 70)
- GPM6B (glycoprotein M6B)
- POU5F1 (POU class 5 homeobox 1)
- KCNIP1 (potassium voltage-gated channel interacting protein 1)
- SH3BGR (SH3 domain binding glutamate rich protein)
- KLHL4 (kelch like family member 4)
- DPF3 (double PHD fingers 3)
- SLC35A5 (solute carrier family 35 member A5)
- ITGA7 (integrin subunit alpha 7)
- ZNF502 (zinc finger protein 502)
- DBX2 (developing brain homeobox 2)
- ZNF677 (zinc finger protein 677)
- KLHDC8A (kelch domain containing 8A)
- RGMA (repulsive guidance molecule BMP co-receptor a)
- ZNF723 (zinc finger protein 723)
- PLA2G5 (phospholipase A2 group V)
- GDF1 (growth differentiation factor 1)
- MAGI2 (membrane associated guanylate kinase, WW and PDZ domain containing 2)
- ZNF534 (zinc finger protein 534)
- HEPACAM (hepatic and glial cell adhesion molecule)
- CNGA3 (cyclic nucleotide gated channel subunit alpha 3)
- RDX (radixin)
- SCHIP1 (schwannomin interacting protein 1)
- NLGN4X (neuroligin 4 X-linked)
- NIM1K (NIM1 serine/threonine protein kinase)
- PTN (pleiotrophin)
- SEPTIN7 (septin 7)
- PNMA1 (PNMA family member 1)
- GAP43 (growth associated protein 43)
- BEND6 (BEN domain containing 6)
- TRIM71 (tripartite motif containing 71)
- FERMT2 (FERM domain containing kindlin 2)
- DPYSL2 (dihydropyrimidinase like 2)
- FEZ1 (fasciculation and elongation protein zeta 1)
- FBXO36 (F-box protein 36)
- CCDC163 (CCDC163 homolog)
- MLC1 (modulator of VRAC current 1)

Set: PTCHD1-AS
